microRNA set: positive regulation of glycolytic process
Species: Homo sapiens
Database: miEAA, miRPathDB GO Biological process mature

microRNAs (3):
hsa-miR-329-5p hsa-miR-5681b hsa-miR-27a-3p
